Organism: Homo sapiens
Source: miEAA, miRWalk GO mature

microRNAs (10):
- hsa-miR-29a-3p
- hsa-miR-124-3p
- hsa-miR-215-5p
- hsa-miR-193b-3p
- hsa-miR-744-5p
- hsa-miR-31-5p
- hsa-miR-192-5p
- hsa-miR-218-5p
- hsa-miR-33a-5p
- hsa-miR-16-5p

microRNA set: GO0033619 membrane protein proteolysis
